X-linked non-syndromic sensorineural deafness type DFN ORPHA:90625
Homo sapiens, Enrichr library Orphanet Augmented 2021

Set type: genes associated with a disease
Resource: http://www.orphadata.org/

Genes (103):
- CCT7 (chaperonin containing TCP1 subunit 7)
- MYL6B (myosin light chain 6B)
- AJUBA (ajuba LIM protein)
- B4GALT2 (beta-1,4-galactosyltransferase 2)
- SMTNL2 (smoothelin like 2)
- ATP5F1B (ATP synthase F1 subunit beta)
- PHKA1 (phosphorylase kinase regulatory subunit alpha 1)
- TEAD1 (TEA domain transcription factor 1)
- MDH1 (malate dehydrogenase 1)
- FKBP3 (FKBP prolyl isomerase 3)
- FKBP10 (FKBP prolyl isomerase 10)
- AHCY (adenosylhomocysteinase)
- SMPX (small muscle protein X-linked)
- KLHL23 (kelch like family member 23)
- YWHAE (tyrosine 3-monooxygenase/tryptophan 5-monooxygenase activation protein epsilon)
- PRKAA2 (protein kinase AMP-activated catalytic subunit alpha 2)
- GOT1 (glutamic-oxaloacetic transaminase 1)
- TNNI3 (troponin I3, cardiac type)
- JPH2 (junctophilin 2)
- PRMT5 (protein arginine methyltransferase 5)
- DAG1 (dystroglycan 1)
- POPDC3 (popeye domain cAMP effector 3)
- MYL3 (myosin light chain 3)
- SH3BGR (SH3 domain binding glutamate rich protein)
- B9D1 (B9 domain containing 1)
- SYPL2 (synaptophysin like 2)
- PTPRU (protein tyrosine phosphatase receptor type U)
- NXN (nucleoredoxin)
- PLS3 (plastin 3)
- FLNC (filamin C)
- GOT2 (glutamic-oxaloacetic transaminase 2)
- BOD1 (biorientation of chromosomes in cell division 1)
- FZD7 (frizzled class receptor 7)
- B4GAT1 (beta-1,4-glucuronyltransferase 1)
- VDAC2 (voltage dependent anion channel 2)
- SIX5 (SIX homeobox 5)
- RBFOX2 (RNA binding fox-1 homolog 2)
- PFN2 (profilin 2)
- CTNNAL1 (catenin alpha like 1)
- DDX1 (DEAD-box helicase 1)
- PPIL1 (peptidylprolyl isomerase like 1)
- USP13 (ubiquitin specific peptidase 13)
- SLC25A4 (solute carrier family 25 member 4)
- CCT4 (chaperonin containing TCP1 subunit 4)
- TMEM237 (transmembrane protein 237)
- ALDH1B1 (aldehyde dehydrogenase 1 family member B1)
- COL4A6 (collagen type IV alpha 6 chain)
- TNNC1 (troponin C1, slow skeletal and cardiac type)
- STC2 (stanniocalcin 2)
- PSMB5 (proteasome 20S subunit beta 5)
- FHOD3 (formin homology 2 domain containing 3)
- MYL7 (myosin light chain 7)
- LNP1 (leukemia NUP98 fusion partner 1)
- CCN1 (cellular communication network factor 1)
- DLAT (dihydrolipoamide S-acetyltransferase)
- CFL2 (cofilin 2)
- GLO1 (glyoxalase I)
- LGR4 (leucine rich repeat containing G protein-coupled receptor 4)
- UBFD1 (ubiquitin family domain containing 1)
- SLC25A3 (solute carrier family 25 member 3)
- PDHA1 (pyruvate dehydrogenase E1 subunit alpha 1)
- FH (fumarate hydratase)
- MTX2 (metaxin 2)
- ADH5 (alcohol dehydrogenase 5 (class III), chi polypeptide)
- VDAC1 (voltage dependent anion channel 1)
- ANKRD1 (ankyrin repeat domain 1)
- ACTA1 (actin alpha 1, skeletal muscle)
- MID1 (midline 1)
- STRAP (serine/threonine kinase receptor associated protein)
- SYDE1 (synapse defective Rho GTPase activating protein 1)
- FERMT2 (FERM domain containing kindlin 2)
- CAVIN4 (caveolae associated protein 4)
- LRRC20 (leucine rich repeat containing 20)
- SLC16A1 (solute carrier family 16 member 1)
- NMRK2 (nicotinamide riboside kinase 2)
- CAP2 (cyclase associated actin cytoskeleton regulatory protein 2)
- KIF7 (kinesin family member 7)
- LAPTM4B (lysosomal protein transmembrane 4 beta)
- ATP2A2 (ATPase sarcoplasmic/endoplasmic reticulum Ca2+ transporting 2)
- HS6ST2 (heparan sulfate 6-O-sulfotransferase 2)
- POGLUT2 (protein O-glucosyltransferase 2)
- PRPS1 (phosphoribosyl pyrophosphate synthetase 1)
- KIRREL1 (kirre like nephrin family adhesion molecule 1)
- ACTC1 (actin alpha cardiac muscle 1)
- PAIP1 (poly(A) binding protein interacting protein 1)
- GPX8 (glutathione peroxidase 8 (putative))
- YAP1 (Yes1 associated transcriptional regulator)
- RBM24 (RNA binding motif protein 24)
- PRDX4 (peroxiredoxin 4)
- PACSIN3 (protein kinase C and casein kinase substrate in neurons 3)
- COL4A5 (collagen type IV alpha 5 chain)
- ICMT (isoprenylcysteine carboxyl methyltransferase)
- ART5 (ADP-ribosyltransferase 5)
- IPO5 (importin 5)
- TEAD2 (TEA domain transcription factor 2)
- PFKM (phosphofructokinase, muscle)
- ENAH (ENAH actin regulator)
- TEAD4 (TEA domain transcription factor 4)
- TUBG1 (tubulin gamma 1)
- SMARCA1 (SNF2 related chromatin remodeling ATPase 1)
- MORF4L2 (mortality factor 4 like 2)
- GCSH (glycine cleavage system protein H)
- FGD1 (FYVE, RhoGEF and PH domain containing 1)
